TG(18:3(9Z,12Z,15Z)/14:1(9Z)/22:6(4Z,7Z,10Z,13Z,16Z,19Z))
Homo sapiens, Harmonizome dataset HMDB Metabolites of Enzymes

Link: http://www.hmdb.ca/metabolites/HMDB55202
Set type: metabolite
Association: protein-metabolite associations by manual literature curation
Measurement: association by literature curation

Genes (34):
PNLIPRP2, MTTP, P4HB, CES1, CPT1A, MGLL, LIPE, MOGAT1, LIPF, APOE, SLC27A1, CPT2, CEL, CPT1B, PNPLA3, CD36, MOGAT3, PNPLA4, PNLIPRP1, LIPC, DGAT2, LIPG, CETP, MOGAT2, APOA4,
DGAT1, LIPA, PLB1, APOA1, APOB, PNLIP, APOA5, APOC3, LPL
